Organism: Danio rerio
Source: FishEnrichr library GO Biological Process GeneRIF Predicted zscore
Set type: genes predicted for the term from their co-expression with genes already linked to it

Genes (95):
- tfap2c (transcription factor AP-2 gamma (activating enhancer binding protein 2 gamma))
- hspg2 (heparan sulfate proteoglycan 2)
- dld (deltaD)
- meox1 (mesenchyme homeobox 1)
- cldn5a (claudin 5a)
- tnnt2c (troponin T2c, cardiac)
- cemip2 (cell migration inducing hyaluronidase 2)
- cdh2 (cadherin 2, type 1, N-cadherin (neuronal))
- epha4a (eph receptor A4a)
- isl2a (ISL LIM homeobox 2a)
- notch3 (notch receptor 3)
- mmp15b (matrix metallopeptidase 15b)
- lrp5 (low density lipoprotein receptor-related protein 5)
- hoxc9a (homeobox C9a)
- meis1b (Meis homeobox 1 b)
- smyd1b (SET and MYND domain containing 1b)
- cyp26c1 (cytochrome P450 family 26 subfamily C member 1)
- col4a6 (collagen, type IV, alpha 6)
- tbx1 (T-box transcription factor 1)
- cdon (cell adhesion associated, oncogene regulated)
- sulf1 (sulfatase 1)
- slc6a9 (solute carrier family 6 member 9)
- smo (smoothened, frizzled class receptor)
- atp1a1a.2 (ATPase Na+/K+ transporting subunit alpha 1a, tandem duplicate 2)
- wnt3a (wingless-type MMTV integration site family, member 3A)
- frem2a (FRAS1 related extracellular matrix 2a)
- thbs4b (thrombospondin 4b)
- neurog1 (neurogenin 1)
- itga8 (integrin subunit alpha 8)
- ephb4a (eph receptor B4a)
- mef2ca (myocyte enhancer factor 2ca)
- lama1 (laminin subunit alpha 1)
- mdka (midkine a)
- lamb1a (laminin subunit beta 1a)
- vwa2 (von Willebrand factor A domain containing 2)
- vgll4b (vestigial-like family member 4b)
- fzd2 (frizzled class receptor 2)
- igf2bp1 (insulin like growth factor 2 mRNA binding protein 1)
- chrnd (cholinergic receptor nicotinic delta subunit)
- sp9 (sp9 transcription factor)
- tfap2a (transcription factor AP-2 alpha)
- tnnt3a (troponin T type 3a (skeletal, fast))
- col1a1a (collagen, type I, alpha 1a)
- gli2b (GLI family zinc finger 2b)
- greb1 (growth regulating estrogen receptor binding 1)
- col1a1b (collagen, type I, alpha 1b)
- and1 (actinodin1)
- crabp2a (cellular retinoic acid binding protein 2, a)
- hoxb8a (homeobox B8a)
- smyhc1 (slow myosin heavy chain 1)
- gli1 (GLI family zinc finger 1)
- inppl1a (inositol polyphosphate phosphatase like 1a)
- col2a1b (collagen, type II, alpha 1b)
- zbtb16a (zinc finger and BTB domain containing 16a)
- dag1 (dystroglycan 1)
- boc (BOC cell adhesion associated, oncogene regulated)
- and2 (actinodin2)
- fbn3 (fibrillin 3)
- fgfr2 (fibroblast growth factor receptor 2)
- sec31a (SEC31 homolog A, COPII coat complex component)
- hoxb1a (homeobox B1a)
- efemp2a (EGF-like fibulin extracellular matrix protein 2a)
- frem1a (Fras1 related extracellular matrix 1a)
- prpf8 (pre-mRNA processing factor 8)
- quob (quattro b)
- yap1 (Yes1 associated transcriptional regulator)
- vclb (vinculin b)
- sox21a (SRY-box transcription factor 21a)
- hapln1a (hyaluronan and proteoglycan link protein 1a)
- meis3 (myeloid ecotropic viral integration site 3)
- col4a5 (collagen type IV alpha 5 chain)
- jam3b (junctional adhesion molecule 3b)
- fras1 (Fraser extracellular matrix complex subunit 1)
- nkx6-1 (NK6 homeobox 1)
- robo4 (roundabout, axon guidance receptor, homolog 4 (Drosophila))
- wnt5b (wingless-type MMTV integration site family, member 5b)
- nos1 (nitric oxide synthase 1 (neuronal))
- atp2a1 (ATPase sarcoplasmic/endoplasmic reticulum Ca2+ transporting 1)
- egfl6 (EGF like domain multiple 6)
- hmcn2 (hemicentin 2)
- col12a1a (collagen, type XII, alpha 1a)
- frem3 (Fras1 related extracellular matrix 3)
- fgfr1a (fibroblast growth factor receptor 1a)
- myh9a (myosin, heavy chain 9a, non-muscle)
- unc5b (unc-5 netrin receptor B)
- ewsr1a (EWS RNA binding protein 1a)
- plod1a (procollagen-lysine, 2-oxoglutarate 5-dioxygenase 1a)
- cyp2aa9 (cytochrome P450, family 2, subfamily AA, polypeptide 9)
- cad (carbamoyl-phosphate synthetase 2, aspartate transcarbamylase, and dihydroorotase)
- col18a1a (collagen type XVIII alpha 1 chain a)
- col12a1b (collagen, type XII, alpha 1b)
- gli2a (GLI family zinc finger 2a)
- nes (nestin)
- frem1b (Fras1 related extracellular matrix 1b)
- hoxd4a (homeobox D4a)

Gene list: renal vesicle morphogenesis (GO:0072077)
